regulation of neuron death (GO:1901214)
Caenorhabditis elegans, WormEnrichr library GO Biological Process AutoRIF Predicted zscore

Set type: genes predicted for the term from their co-expression with genes already linked to it

Genes (200):
zag-1, Y73F8A.5, sdn-1, nca-2, rhgf-1, nhl-3, F10E7.9, sad-1, dsh-1, cfi-1, syd-1, rbf-1, unc-73, nsy-1, W03G11.4, ZK265.7, K05F1.6, T28D6.4, unc-6, syg-1, ceh-6, dgk-1, DH11.5, unc-53, unc-14,
B0198.3, gpr-158, ptp-3, che-2, frm-8, acy-1, F26F12.3, nlr-1, ncam-1, zfp-1, max-1, ttx-1, hpk-1, egl-30, dep-1, alr-1, Y64G10A.7, unc-86, unc-13, olrn-1, sipa-1, mig-10, tmem-132, unc-30, arcp-1,
unc-104, ddr-2, C35E7.4, tpa-1, daf-19, W06H8.6, sol-1, apa-2, kcnl-3, cmk-1, zfh-2, gogo-1, nhr-1, F32B5.7, inx-1, sax-3, cest-19, lgc-39, mab-20, daf-5, madd-2, F54G2.1, slo-1, lrch-1, set-19,
F33G12.6, F28E10.1, mig-38, glr-1, unc-115, plc-1, tbc-16, magi-1, unc-1, exp-2, clh-2, jph-1, egl-19, sup-37, grk-1, bug-1, lim-4, K09F5.6, toca-1, jip-1, ncx-3, T13H5.1, C02B10.3, H10E21.5, rpm-1,
unc-36, syd-9, unc-9, dpy-21, eri-12, syg-2, kvs-2, Y43F8C.3, tag-180, che-12, sma-9, daf-3, lin-59, let-526, cpna-5, F54E4.3, jnk-1, gar-2, unc-79, qui-1, F57A8.1, tbx-2, ptp-1, rig-1, rsf-1,
spv-1, plx-2, miz-1, rig-3, syd-2, mpz-1, sup-12, attf-4, spc-1, che-3, pha-4, jmjd-3.1, lin-17, lad-2, unc-103, mapk-15, unc-2, unc-70, M03C11.1, trk-1, hif-1, aat-3, Y54G2A.26, unc-44, ldb-1,
C14A11.2, agr-1, rga-6, rgs-6, clip-1, egl-2, sphr-1, ceh-20, C29H12.6, madd-4, abts-3, unc-3, aex-3, hlb-1, myrf-2, ast-1, unc-80, Y67D8C.9, fmil-1, acy-2, kcnl-1, pitp-1, rgs-1, M02E1.1, bam-2,
unc-18, ctbp-1, gbb-1, C05E11.3, jac-1, apt-9, unc-41, tbc-18, exc-7, snt-4, Y97E10AR.1, cls-3, frm-3, dop-5, hlh-30, vab-3, F21C10.3, ZK287.1, cha-1, unc-10, nrx-1, mfsd-6, glc-3, F07A5.4, scd-1
